Transcription factor: GTF2I (general transcription factor IIi)
Species: Homo sapiens
Database: ChEA3 tissue library, retina
Content: genes co-expressed with the factor in samples of this tissue

Co-expressed genes (300):
KMT5B, RCOR3, CXXC4, CREB1, NR2C1, UBXN7, NSD3, ATF7IP, MATR3, SF3B1, EPC2, ZNF84, TOP2B, SENP7, SNAPC3, CCNT2, NRCAM, C9orf72, NAA16, TNKS, NR2C2, BCLAF1, GLCCI1, FAM184A, CRACD,
CSRNP3, EFCAB7, OGA, CNOT6, PNISR, NKTR, PGAP1, PAN3, EMSY, TRMT13, TRIM33, GPM6A, DMTF1, ZFP62, C2CD5, TIA1, BHLHE22, MLLT10, MEIS1, MSL2, LATS1, ZNF608, ZNF117, CLASP2, CREBZF,
TRIM24, THSD7A, BACH2, MAPK8, CCDC88A, DPY19L2, ZNF655, PHIP, FZD3, DACH1, C2orf68, TTC21B, USP42, DHX36, UBR5, RNF38, ZDHHC17, MED13L, ZBTB10, HECTD2, CGGBP1, KIDINS220, ZNF197, PURG, UBN2,
RFX3, ADGRL2, KMT2E, HNRNPH1, CPSF6, CASD1, LZTFL1, TRIM52, RP3-403A15.5, SFPQ, CHD7, MON2, PRKAR2B, CCDC14, MARCHF6, SECISBP2, NREP, PTPRZ1, SOX4, EPM2AIP1, SMARCAD1, NCAM1, ZFP37, ZNF354C, MAP1B,
CCNG2, SLC25A27, ZNF454, YTHDC1, PTPRD, FAM117B, KLF12, KIAA0408, STOX2, MAGI1, CDH12P2, ZBTB26, MTF2, SREK1, TTLL7, ZFYVE16, RNPC3, TRIM71, PDIK1L, ZNF704, ZKSCAN7, LGR4, ARMC8, KIAA1958, ZMYM2,
U2SURP, RBBP4, HNRNPU, HNRNPDL, TTC14, NWD2, PBRM1, AGO4, DCAF17, MTERF2, ZNF654, OSGEPL1, CLK1, CBLB, CCDC39, TSTD2, PPIEL, SRSF10, TRDMT1, MASP2, MPPED2, SLC25A36, KLHL23, MAP3K7, SSBP2,
RBM12B, CCT6A3P, GTF2IP4, ZNF502, SPAST, RALGPS2, ZBED5, N4BP2, PUM2, DCP1A, SAMTOR, PTPRO, SRGAP3, SORCS1, PCGF3, SNRPGP10, CCDC82, CNTRL, ZKSCAN1, TRIM9, VASH2, RAD21, PMS1, ARHGEF26, TMTC2,
CEP290, PHF20L1, PAPOLG, GRIP1, NSUN6, MARCKS, FNBP4, PDE7A, AMER2, ZNF662, ZNF721, DCTN4, PCDHB15, ZNF33B, FUBP1, SMARCA5, MAP4K3, RP4-635E18.9, EML1, ZNF10, RPL12P30, BTAF1, GTF2IP1, ZSCAN26, ILDR2,
ZSCAN23, ANAPC4, WDR19, DCLK2, ZIC5, EPC1, DCAF16, RORB, ZNF189, TUT4, PPP1R21, PIK3R1, ZBTB18, PLEKHA8, TRIM13, CNOT6L, RSRC2, LHX9, GTF2IRD2B, AGAP4, KLHL7, NIPBL, C14orf39, WDR48, ZNF318,
PHF10, ANKRD10, USP47, SESTD1, PPM1L, ERV3-1, RNF144A, ADGRB3, CLEC4F, BICD1, SOX2, ZNF22, SUPT20H, ZNF138, POGZ, CELF2, KAT6B, DCAF8, RBM6, SPIN1, STON1, ACVR2A, FUT9, RASGEF1B, RP11-213G2.5,
FBXO11, AKT3, INTS8, USPL1, C8orf44, MRPS31P5, ZNF292, BEND7, RP11-496H1.1, RP11-213G2.3, SRRM4, LSM11, PRP4K, SCN3A, DNM1L, AASDH, ZNF879, DHX9, TCAF1, ZNF488, GSK3B, PAG1, JAKMIP2, SIRT1, POU2F1,
RBM33, ZKSCAN8, ZSCAN9, MOB3B, FAM76B, PBX1, RBAK, RBM5, ZNF781, UBA5, IQCB1, MAB21L1, PPWD1, RBPJ, SLCO5A1, ARHGAP21, KALRN, ZC3H11A, ZNF638, CCDC112, GRIA2, IKZF5, CARF, PAX6, STAG3
